# ANHX (anomalous homeobox)

Organism: Homo sapiens
Source: ChEA3 tissue library, prostate
Content: genes co-expressed with the factor in samples of this tissue

Co-expressed genes (300):
OR52E3P, MAGEB3, CLEC12B, BOD1L2, RP3-468B3.4, RPL17P35, OR7E156P, RP11-521C20.1, CDY1B, RP11-104D21.1, CILP, AC003973.1, CTD-2151A2.3, RP11-1360M22.10, HSFY1P1, CETN1, SULT1D1P, KRTAP8-1, NEFMP1, NXNP1, AKAP4, HSPA8P17, PPP1R10P1, TKTL2, ILDR2,
RP11-74K11.1, RP11-296L20.1, SSTR3, RP11-65B23.5, TPSG1, CST9L, PRND, OOSP2, CH17-248H7.3, VSIG1, MAGEB1, DMRT1, MMD2, UBE2V1P9, PRM1, NR5A1, DEFB123, PAICSP6, SYCN, GATA4, HSD17B3, OR52B1P, DEFB119, PRM2, EPPIN-WFDC6,
FATE1, TRPC5OS, H2AC1, H2BC1, DPEP1, SERPINA5, UBQLN1P1, DCAF8L2, PHF24, MRPL32P1, SNX33P1, NXF3, KRTAP19-11P, TBX22, DSCAML1, RP11-1110J8.1, HDGFL1, DDX4, TKTL1, SMCP, RTL9, OR5AK1P, TMEM229A, OR5D13, PSMA8,
DUX4L8, RPS15AP32, SUPT20HL2, KIAA1210, DHH, SPATA8, NUP58P1, TRBV22-1, ACTL9, C16orf82, RP11-43A1.1, MCRIP2P2, RP3-428A13.1, RP11-25P11.2, RP11-12P19.2, RP11-191A15.4, CDH23, CTD-2026D23.1, TCP11X1, APOA1, OR7E11P, ZNRF4, OR4N1P, RP11-266I3.8, OR6Y1,
H2BC2P, H3-4, ACTL7B, TRIM60P19, RP11-361A21.3, KRTAP19-8, PLXNC1, PABPC1P13, HSF5, SUSD3, RNF17, GOT1L1, DCAF12L1, HNRNPA1P72, RP11-925D8.1, PGPEP1L, MKNK2P1, RP11-407A16.1, HMGB3P13, CH17-223I5.1, FAM236A, RP11-528M18.3, LLNLF-136C3.1, IRGC, RP11-955H22.4,
GS1-410F4.5, RP5-837O21.8, RP11-242C24.3, RP11-145A3.4, AC013286.1, RP11-166B2.9, RP11-680G24.7, RP11-958N24.4, ZNF123P, RP5-1024G6.9, RP11-275O18.1, WT1, OR56A7P, AC006328.1, AC012005.2, RP11-467D10.2, FAT1P1, NANOGP8, MYO7A, RP11-388E23.3, ABC8-43014700C16.1, TRAJ25, FAM181A, WFDC6, OR5D18,
RP11-822E23.5, CCDC70, MRE11P1, FTLP18, AP000647.3, AC009480.4, PRR23B, RP11-404F10.5, OR5AZ1P, MTND4P19, TRAJ42, RP11-689J19.1, RPS29P12, RP11-788M5.3, RP11-670N15.2, RP3-419C19.2, TRAJ22, IGHVII-74-1, RPS3AP42, RP11-747E23.1, ACTRT2, TRAJ48, NMNAT1P1, OSBPL9P5, CBX3P8,
RP11-740D6.3, MRPL57P8, OR5AK3P, ACE2, NDUFA3P6, MTCYBP8, NMTRQ-TTG12-1, RP11-119F7.6, JCAD, MTND5P33, OR11H4, KRTAP13-4, PABPC1P12, OR6C1, RP11-393I23.3, TNP1, RP11-395N6.4, C12orf71, TUBA3C, RP11-37J13.1, RP6-127F18.2, RP11-244C20.2, INHA, TRAV38-1, MAGEB16,
MRO, SLC25A38P1, CHST3, RP11-843B15.3, MTND4P1, GATA5, OR4A18P, RP11-119H12.3, OR10G1P, RP11-203M5.6, RP11-69H7.4, SPRR2B, NANOGP7, RP11-626I20.2, H4C6, RP11-49P4.7, NDUFB8P1, RP11-344L13.1, TRAV4, MT1HL1, RP11-351N4.4, WBP1LP7, RP11-476I15.6, TRAJ52, RP4-552O12.1,
PPP1R2P10, TRIM71, OR4K15, VN1R66P, RP11-432I13.5, RP11-86K22.1, NOBOX, AC110602.1, SOX3, CICP17, RP11-252A24.8, CUBNP2, REEP1, TCEAL6, RPL21P136, RP1-196A12.1, ANKRD26P2, AP000654.5, AMMECR1LP1, OR5BD1P, RP11-1042B17.4, RP3-380C13.2, GOLGA8VP, MBNL3, RP1-8B22.2,
TRAJ26, ZDHHC22, PWWP2AP1, PRSS38, RP11-175G14.2, LRRC55, RP3-461F17.2, RP11-972P1.8, RP6-60B16.1, RP11-820K3.4, CTD-2576D5.3, NDUFB11P1, EIF5A2P1, OR51A2, RP11-573C10.1, RP11-114N19.5, PPIAP6, CMTM5, TRAV19, CTD-2351A8.1, MMP21, CT47A1, HNRNPA1P31, CNMD, RPL34P23,
RP13-672B3.5, RP11-562A8.1, CCDC182, OR4S2, RP11-751L19.1, COL19A1, OR6C7P, GPR84, OR4F15, RP11-748H22.2, GSG1L2, CFL1P8, RP3-419C19.3, RP11-158O16.1, OR56B3P, H1-6, OR10AD1, HBZP1, CT47A6, RP11-7F18.1, AP000641.1, HMGN1P24, RP11-697N18.2, OR8S21P, RP11-59H7.1
